# Temporal association areas, layer 6a

Organism: Mus musculus (genes given as human orthologs)
Source: Harmonizome dataset Allen Brain Atlas Adult Mouse Brain Tissue Gene Expression Profiles
Set type: tissue
Association: gene-tissue associations by differential expression of gene across tissues
Measurement: gene expression by in situ hybridization

High expression (794):
YWHAB, ROS1, CIMAP2, C1orf210, LUZP2, SYNGR1, KIF20A, PTEN, GPBAR1, GNPNAT1, AGBL1, BAIAP2L2, CTSG, ZNF648, CHEK2, CDK15, NOTUM, CLDN17, AGBL4, DDHD2, KCNK4, PRADC1, ACTR1B, RAP1GDS1, EHHADH,
GLIS1, TPPP2, GPR21, TBCCD1, SLC10A7, NEURL1B, ELP6, CDCA2, USP13, USPL1, DYNLL1, PRPF39, GPD2, POLA2, AMZ2, UBXN2B, CD40, MYO9B, FBRSL1, KNSTRN, SMG7, NEIL3, MCM7, COL5A1, SCEL,
MTA1, FHIP1B, RBPJL, TRPC4AP, MYCT1, ZC3H14, MSC, NIBAN1, BMP8A, TRIM38, CLDN9, KRT24, MMADHC, IL12B, USP10, FERD3L, VPS26A, ZSCAN5B, DDX25, ZHX3, AFG3L2, DNAH14, STOM, DCAF5, OR51I2,
POLR3H, POLR1H, ZNF236, LYSMD4, GTPBP1, LMBRD2, L3MBTL3, SPOUT1, AGER, CSNK1D, NUDT14, CASP7, CAMK1, ECD, MAPK8, MINDY2, UIMC1, SSH1, TRPM8, RRAS, STRC, WARS2, WASHC3, TMEM238, DTX4,
YIPF3, CTRB2, RXRB, KRT82, APBB1IP, GMPR2, CAMK1G, CAV2, PODN, HUS1B, CCDC33, SH3GL3, OAZ3, TBC1D24, TAS1R1, CPLX3, ZBTB33, SMARCE1, NDEL1, DGLUCY, RGS12, CABLES1, PABPN1L, NPM2, IRX6,
LCN12, GLB1L2, WRAP53, CD300LB, MAPK7, SNRNP27, ERICH6, AKIRIN1, EFHD2, BAG5, SPIB, CREB3L4, GNA12, GPI, NKAP, RP9, ZNF428, CNEP1R1, ADAM7, NPPC, ZNF281, GNG2, PCLAF, P4HA1, SLC9A4,
CDK5R2, ELF2, EED, MINDY4, FTH1, IL13, WDR33, SLC30A7, OR6S1, UCHL5, CCDC169, ORC4, MALSU1, MDFIC, TMEM247, PPP6C, MAPK14, CLDN8, BCDIN3D, CNNM3, LLGL2, BIRC7, LYPLA2, SIRPA, UTP14A,
KHDRBS3, ZNF280B, PDLIM1, NCALD, ENTREP2, B3GNT4, GDF5, SLC41A2, POLR3C, TIMM8B, ASCC3, IFT22, NFYB, LYAR, ALDOA, ANGPT1, BNIP1, OSGIN2, CPPED1, PTCRA, TIMM21, PPP4R3B, AFDN, CDIPT, LRWD1,
ZNF790, GALNT9, PRSS22, SLC39A1, ARTN, GPKOW, TRAPPC1, C16orf96, LCLAT1, EIF4E, HSPB6, ZNF366, DSC1, TMBIM4, ABCA6, RXFP1, OSBPL10, LOC728637, DZIP3, CYP8B1, KCNMB4, MYADM, PGAM5, ARHGAP26, GNG12,
USP1, CHTF8, FEZF2, UNCX, LIMA1, CYB561A3, ZP1, BBIP1, BMAL2, RPS19BP1, BNIP3L, OSBP, FAM110D, SNX30, UBN1, CD34, HOXC13, AFG2A, RGS3, BRI3, NBEA, HNRNPUL2, FAM174A, RALGAPA1, RELL1,
RAB20, GOSR1, GSTK1, TBL1X, RPH3AL, SKIC8, NOX3, DSN1, TRPV6, FAM124A, HAUS2, LRFN4, IFT56, GCC1, RAC1, ARL8B, SLC25A14, NCAPH2, RNF217, CNRIP1, NAP1L3, RAB28, DNAH5, IFI16, HERC4,
VIPAS39, SH3GL2, SAMD4B, MSTN, FKRP, PHYHIPL, COBLL1, SUGCT, OCRL, SLC17A5, PLAUR, TIMM17B, VTI1A, TOGARAM2, TMIE, RAPGEF6, PAWR, DDX54, PIK3AP1, LRRC32, FGF9, TMEM240, LNX2, FAM76A, RD3,
RTN3, EPHB6, RNF41, ADORA1, AMMECR1L, DPY30, C1QTNF9B, LIG4, APH1A, CNIH4, ASRGL1, MYL6, FBXL18, YKT6, GNL2, PCK2, CPB1, FIMP1, CFAP184, USP53, TOX4, PXDN, RIMBP2, TFDP1, DIMT1,
DDX19A, RCVRN, MFAP1, C8orf34, FLAD1, ERGIC1, GRPR, ARB2A, EFR3A, MLLT10, POU4F2, CRLS1, TCTN3, CCL5, HNRNPLL, SEC22A, SEMA3E, LOC101928220, ACIN1, UBIAD1, SERP2, SLC9A2, TSKS, UFL1, MRPL55,
TMEM50A, TUSC1, LACTB, DR1, TMEM256, KCTD14, KLHL42, RIGI, DCBLD2, TMEM167B, SLC19A3, C6orf141, AK9, TENT2, UEVLD, RSF1, TAF9, CRK, IQCH, CNTF, PHF1, WFDC8, NRAS, DAPK3, CERCAM,
PRRT3, SYN1, SFXN3, XKR7, DDX20, THNSL2, CCN1, JADE3, ATP6V1G2, HECW2, IPO7, LYPD8, CNOT6, PTAFR, MYL1, KLF5, RADX, SIRT7, SLC35A4, CDK8, ATG4C, NDUFB3, ALG3, IFNGR1, BRAF,
DTWD1, KCNRG, SPC24, TBX4, ANKEF1, MYH3, FBXW5, RUBCN, NDFIP2, AHRR, SCN2A, CYRIB, JCAD, CYP4A22, CDKL5, ATP13A1, RCBTB1, ORC2, FANCD2, HSPA1L, LHFPL1, SRL, MAF1, WHR1, ENDOV,
TMEM121B, RTF1, ZBTB35, LRRC2, C12orf57, PTK2, ZC3H11A, MEN1, GORASP1, KRT1, GRM3, RPL7L1, CA5B, MDM4, CENPH, KIF2A, SFRP4, TMEM131, ANKRA2, GZF1, ZNF169, MAP7D1, ZBTB26, ROM1, KLHDC1,
MIOS, RPS27A, TRAPPC3L, MARS2, TRIM6, SLC34A3, PEX11A, STXBP5, SIGLEC10, SLC30A4, SAMD7, SYNJ1, CDC50A, CNNM4, AIRIM, EFHB, DBT, PABPC1L, POP4, ZNF436, IL17RA, KLHL6, CDH26, TNPO3, IFRD2,
PIH1D1, AMPH, ENY2, YME1L1, RNFT2, TMEM117, ROMO1, VAX2, SKAP2, PGM2L1, MAN2B1, YPEL3, MET, CTPS2, USP7, RAPGEF4, NME4, KEL, ARF1, TLE4, MMP16, DNAJC8, SEC14L2, HSH2D, ALPK2,
B3GNT7, CEP170B, DIXDC1, RIBC2, IER5L, GAL3ST3, HEBP2, ZSWIM7, MTMR1, KIF1C, GNPTAB, CSN3, GPR143, AKT3, RAD52, HOXD13, FERRY3, CD8A, GLOD4, PRR15, DHX37, TBX3, NR3C1, UNC13B, S100A5,
EIF3E, CGGBP1, HIC1, C19orf81, FKBP8, KIAA0232, SMIM24, ESRP1, PDE1A, CNTLN, EXD2, DDX51, SNCB, URI1, NMUR2, PKN1, DNM1, PLA2G15, ECI2, FH, ADAM18, PIP5K1C, WDSUB1, IGSF21, SSU72,
SLC1A5, ATAD1, ANAPC7, CCDC9, FBXO45, SSBP3, EGR2, CD44, WDR1, IKZF5, ACSS3, TRIM56, WWTR1, AWAT2, HOXA5, RPUSD1, CEP295, NUDCD3, DACT1, TBC1D7, PRRC1, XKR4, CTNND2, MAP3K5, API5,
BCL2L11, CYB5A, KCNS2, SREBF2, CCDC28A, ZNF560, UCP1, CAP1, INTU, R3HCC1L, TTC9B, MTMR7, DCAF12, CCDC191, LHX2, CCDC174, RTF2, ATP5MK, MYOG, PSMA5, MAP10, HP1BP3, UBE2Q1, SOX30, LTO1,
GXYLT2, EFL1, UTS2R, CIT, TCEAL5, LACC1, FOXN2, SUPT6H, SNCA, CCNC, RAC2, JMJD4, ATP6V0D1, GDF7, GPR61, PSMB3, TAF5L, CCDC138, SPRED2, FTSJ3, ZWILCH, ATG12, UGT1A3, DNM1L, HORMAD2,
RBFA, SNX5, PIBF1, RAB5B, TSPYL5, CMKLR1, SYNJ2, TTC28, KLHDC2, ACTL6A, MAPK1, PRR23A, SLC52A2, ILF2, TNNT3, OTOA, ANKRD42, B3GALT2, TSLIG1, HARBI1, ST6GALNAC1, MCL1, CCKBR, ZNF512B, SLAMF6,
ASAP1, SP6, DDX10, XTBD1, ACTR6, ARFIP2, ADGRA1, ZNF282, KLF6, CEP95, CCDC39, SLC4A10, TMEM138, ABI1, ZNF319, A1CF, PRKX, PSMD3, ZNF274, RAB26, IRF2BP1, PDRG1, PLIN2, KPNA3, PPP1R11,
RCSD1, MAPKAPK3, APOB, AASDH, STX1B, NIBAN2, CXCR1, DDX42, KIF21B, HIF1AN, ARX, ADD1, TRIM23, NDST1, NSG2, CREB3, SARS2, POLR1D, DKK3, TESMIN, SAA1, PPP1R12A, CNOT7, DUSP23, SRMS,
NFATC4, SAE1, SPINK5, ATP2B1, TMEM98, RBM39, SYS1, CNPY4, RECQL4, NKAPL, SLC8A1, PSMB10, NR4A3, FETUB, SPSB3, GFY, GSTM2, STARD7, VIPR1, RNF130, CCL4, GRIK3, DNAJC28, CXCR4, PPID,
GNB4, NR3C2, BCL9, TMOD4, GATA6, PIK3R5, GYPC, TRIM33, TUT1, CRYL1, HECW1, TSPAN32, DUSP29, DDX11, HDAC4, SRR, MAPK11, FSD2, JPH4, B3GALT1, MED10, CYB561, GPR35, EXTL1, FANCG,
FADD, MPHOSPH6, WNT9A, JSRP1, RTN4RL2, AVPR2, GMPPB, CCNT1, SMIM19, RALY, GRIN2A, ZBTB46, VDAC1, MTX1, KCTD17, STUB1, PRKAA2, CRACR2B, H2BW2, HOXD8, CHRND, C17orf58, TAF11, DUSP9, TMEM132A,
STX1A, TVP23B, SUMO2, CHEK1, NOL10, DHH, PER2, PPEF1, SH3BP4, RNF24, KLC3, ARHGEF18, ZBTB10, DLG1, LMO4, ARID4B, CTLA4, PURB, CXXC4

Low expression (773):
SLC30A10, GNG7, FFAR4, DNM2, ACTL7B, RLBP1, ADAMDEC1, TREX1, NFATC1, LAMP2, POLR2B, CCDC177, OR52H1, FAM209B, PTTG1IP, SLC38A10, SLC35A3, RIC8B, LRMDA, SARDH, SYCP2, LMOD2, MYCBPAP, SCPEP1, LGALS3,
MS4A7, FBXO5, DNAJB4, TTLL12, REEP4, MBD4, RBBP5, PAPPA2, ANO1, S1PR2, ITIH5, CHGB, SLC2A3, MYLK, OR1M1, DSCC1, OR8I2, PRSS41, ZSWIM9, PLP2, SLC5A8, CAPN9, KIAA0040, RASSF9, LRRC49,
ANGEL2, ARMC7, OAS1, DHRS9, C20orf141, SCN10A, PDGFRB, CYP1B1, PATE2, DNAJC19, ZFAND2B, SMIM3, SALL4, DET1, LOC100129924, UFC1, WDR46, GP1BA, BEND3, PIK3R4, RAB13, NOTO, RASSF8, SPAG1, TRIM9,
TMCO1, VARS1, RPS26, SERP1, RNF216, ROPN1L, PPP4C, ADAT1, CYP2C18, NUP93, EVI2B, MSANTD3, SLC9A8, MEPCE, NAA80, PKD2L2, C3orf52, IMPG2, TMCC3, OSTC, KIRREL2, TXNRD3, MYOC, STON2, MARK4,
SLC33A2, CDKAL1, COL1A1, PCGF2, DSP, FLT1, C1GALT1, FBXO8, MUM1, LY6G6D, ATP1A4, PI4K2B, PTX4, CCDC127, TRNT1, OR10C1, C8orf58, CRAMP1, VCL, MZT2A, NEURL2, CD8B, KDM4B, MPEG1, CCDC38,
PAQR6, TMEM53, METTL21A, TMEM186, SMG9, DFFA, UQCRC2, SBNO2, CDK2AP1, PCOLCE2, MTOR, IER3IP1, OVCA2, OR52B2, SPP1, FBXO36, AAMP, FAM3B, MORN3, ZSCAN10, TNFSF13B, AHSG, PGLYRP1, FAM184A, ZBTB5,
AXIN1, SMU1, KLHL32, DNMT3B, GOLGB1, PPP2R1A, WBP1, PKNOX1, LPO, P2RX6, TEDDM1, RNF213, UBE2V1, SURF4, ZFAND5, MAEL, SLC7A6, SEC24C, TCF7L1, SLAMF7, OASL, RBP3, PAX2, DYNLT2B, SHKBP1,
HADHA, CEP120, TRIM31, NANP, WNT1, MPND, FAM162A, ZBP1, ALDH1L1, CTNNAL1, ZFHX3, MTM1, RUBCNL, LGALS3BP, EMC6, GZMH, CACNA1C, LONP2, DERL3, EXOC3L2, ANKDD1B, UBN2, TM4SF20, LDLR, PLCE1,
SNAPC4, DPP6, BBC3, GPR119, ZBTB49, PARVA, LRRC20, KLK10, GLI1, ZC3H11D, STYXL1, MAGED2, NOTCH3, RBBP6, OC90, TAPBP, PDIA6, CLCA2, TASP1, GOLPH3L, RRAGA, TRPM5, IDH2, ITIH2, FKBP9,
COL8A2, REPS1, SRPRB, OR2AG1, NPC2, CSDC2, CYP4F12, GTF2I, HAUS1, LRAT, SNUPN, CHST7, ARMCX6, PELI2, PLEKHA1, ERLIN1, ELOVL3, LPCAT2, TSTD2, SETD7, FBXW10, HACL1, ZNF205, BCAT2, OR14J1,
CASR, RTL8C, AVPI1, MTR, BCAN, UQCRC1, AUH, ADAMTS6, AXL, ZNF276, CD302, PDK4, ARHGAP36, LRCOL1, CSF2RA, ERI1, ARMH4, WDFY1, DOCK11, CLEC10A, SLBP, CHD7, TMX3, ZFAND2A, LNPEP,
CITED1, BTBD16, NECAP1, DPF3, FARS2, AP1S3, FZD1, ABHD4, NAT1, BCL2L1, SMPD2, BNC2, TTC34, PLD2, DHRS7C, MEI4, HEPACAM2, CISD2, PARP12, HES3, GSTM4, OGFOD3, ZNRF4, NAPEPLD, UTP6,
VPS50, EIF5, ZFP82, TOP3B, RBL2, SFR1, TMEM17, NAALADL2, PSMB6, KCTD9, NANS, TMBIM1, ALS2CL, LPAR6, RASIP1, COA8, RTL3, RAD51D, DHFR, PHF2, HSD17B2, CDC27, MAPKBP1, KLHL24, PPY,
CMKLR2, ELOVL4, AMACR, SLC38A9, TMEM143, PCBD1, RSU1, TOM1L1, FHIP2A, SAMHD1, FCHSD1, SMTN, CFAP263, TTC16, SGMS1, EFEMP1, MXD3, SLC34A1, BRD10, IGFBP7, ATP2C1, NEU2, PADI2, EIF6, HOOK3,
NT5C3A, KYAT1, NDRG2, PPP4R1, SERINC5, TCF23, MRPS5, UTF1, TSR2, ALDH16A1, DHRS13, TAF15, MIP, SERTAD4, RFX1, POFUT2, RAB21, DECR1, KCNQ1, L3MBTL4, NSUN2, ZNF263, CCNDBP1, TSN, MGP,
CPSF1, MRPS11, GLB1L, GABRG1, CLEC14A, UQCRQ, SCRN2, CADM3, COX19, PTHLH, COL9A1, IDUA, KRTDAP, TTPA, DOCK8, UBXN10, PTBP2, BBS2, TLE3, LOX, EBF3, TTC38, ACADS, APOF, ERLIN2,
PNP, EXOSC3, TNFSF14, ATP1A2, CASKIN2, MARCHF8, AAR2, PIP5K1B, TELO2, BMP6, TLN1, DDX24, MASP2, BEX3, TNS2, ANGPTL4, H1-6, UCK2, SCG2, DLEC1, RPL24, SLC12A8, TADA2A, DHDDS, CACNA2D3,
HHAT, RCBTB2, FPGS, UBR4, IMPA1, TMEM145, ZNF217, ADAM28, INCA1, CEP63, FASTKD3, IFT70B, ANKRD23, PRKAA1, TKTL1, IL13RA1, ADI1, STK31, COPG2, ATG2B, TMF1, ITGB1, RAD54B, METAP1D, CACHD1,
MOSMO, TLE5, PLA1A, GLO1, KLRG2, SUN3, SSUH2, TXNDC5, NKIRAS2, RHOC, SPMAP2L, MLF1, ANO6, NPFFR2, RNASE4, ZMYM1, SPATA33, USP19, TSPAN8, EPAS1, KRT5, FIBP, DDX17, PIK3CA, REG1B,
OPLAH, SPARC, GSTCD, SCNM1, SLCO3A1, GET4, RAPGEF3, TEX261, HDAC8, TNRC6A, LINGO4, SBK3, ENTPD2, RACK1, PWP1, GPRC5B, ECSIT, CD248, DCSTAMP, HDC, PABPC4, SPAG6, LIPH, TNIP3, MED28,
ALDH1A2, WDFY3, PLA2R1, ENAH, ODF4, ZIC5, EFHC2, TKT, STAMBPL1, KLHL34, ZFR, SULT6B1, PSMG2, VMP1, ATRAID, FAM217B, YWHAH, ZNF358, GPT2, WDR55, MTSS1, ARRDC5, CNTRL, NDE1, NINL,
FAM221B, ADRB2, ALDH6A1, MRPL1, KDF1, RPL28, SEMA7A, PIEZO2, IFT52, WNK1, PDGFD, FGG, TAFA5, TRAPPC5, C6orf118, TCHP, CCDC34, CP, GRM1, CRAT, BICRA, EPPIN, LIN7C, RENBP, ARHGAP22,
TAS1R3, SLC2A1, TIFA, FGFR1, TCIRG1, PDP2, SOD3, SFT2D2, PTGDR2, SMS, ARHGAP6, ILF3, LRRC14B, ABCA2, PRDM14, ENKUR, UBE2Q2, PRDX5, STK24, PUF60, GLI2, ALDOC, ACY3, FASTKD1, TMEM139,
CATSPER2, USP18, SULT1C3, SNX20, ASB11, TMEM150B, DNAJC5B, KCNIP1, ECH1, MOK, TMEM209, ASB1, DVL2, TMEM176A, ARFGEF3, DNAJC18, LRIG1, MIMS1, CMPK2, SIM1, SS18L2, UBE2J1, GAS1, STEAP2, TRIM50,
TIMP1, RAD51, ZNF454, C6orf136, INPP5A, ZNF2, THUMPD1, FRRS1, PDGFRL, GPR75, LYZ, SLC7A2, MIOX, DCLRE1B, PAQR8, PHACTR3, FXYD4, CCDC85A, FAH, FNDC7, MTHFD2, RSPH3, SLC39A2, NFATC2, CAPN5,
ZHX2, MEGF11, AQP4, LAIR1, VWF, MAP6D1, DDX5, RIOK2, PNPLA6, ISYNA1, C5orf46, AMY2B, PIGT, ACSL3, CLDN5, PLD5, RFK, CCNO, CELA1, HOXB13, TJP1, PACSIN2, PGLYRP2, CTRL, EPB41L3,
PHKG1, GBP2, KXD1, GIMAP1-GIMAP5, IMMP2L, KASH5, TRPM2, PIAS2, TMEM106C, TIRAP, SSR1, SUFU, KLK3, PROCR, F2RL3, HLA-DQA1, ATP1B3, BATF3, QRSL1, KBTBD3, SLC39A13, LRSAM1, SLC6A4, SLC39A12, AHCYL2,
ZNF687, SIGLEC8, CYP2J2, EIF3L, REC8, SRP72, RTL8B, RASA1, THG1L, MID1, FIGN, MED8, GDPGP1, LENG1, FABP5, IFT122, BLCAP, PEX6, FLVCR2, PCMTD1, TCN2, SMC6, PDIK1L, PAPSS1, NOS2,
TEX46, HADHB, DNAJC15, BET1, GIGYF2, SLC16A4, WBP4, PELI3, TIGD4, MUSK, ATOX1, IL4I1, MMP9, GTF2H2, RPL19, PHLDB2, IQSEC3, NRL, IL7, FGF18, TMEM215, UGT2A3, DPY19L4, UPK3B, RAD9A,
CD79A, ZBTB7C, ANXA2, CACNB2, GUF1, NANOS3, PIGP, PNRC1, SLC6A15, ADGRE1, SCARB1, APPL2, SMARCD3, PTDSS2, MCM8, SDC4, HAT1, C1orf174, ITM2A, RRH, RBM38, CCDC47, RTRAF, TFPI, CAPN1,
AMDHD2, OR13C8, NRSN1, GJB6, GSX1, GNAS, ZNF800, HIGD1A, TAF4B, GKAP1, CD86, CFB, GORASP2, SLC38A1, PHAX, NIT2, DTD1, RRM2B, CTC1, SYK, INCENP, CTSS, NIPSNAP2
